# ZNF774 (zinc finger protein 774)

Organism: Homo sapiens
Source: ChEA3 tissue library, cervix
Content: genes co-expressed with the factor in samples of this tissue

Co-expressed genes (300):
A1BG, ALG11, ZNF431, ZNF788P, NAIP, TMEM192, HSD17B2, SCAND2P, TOGARAM2, RASGRP1, SFXN2, AP4S1, HINFP, C12orf76, ADAMTSL3, SLC35E3, KLRD1, RPP14, ZNF382, RPS6KA5, PKD1L2, F2RL3, MAB21L3, ACOT11, ZNF383,
CCDC32, SPATA6L, USP49, GLB1L3, WTIP, OPRD1, ZNF814, KCNB1, FAM228B, ADCY2, HYPK, CFLAR, TTC7B, INPP5B, KIF6, MTRFR, ZNF490, VTI1A, POU5F2, AACS, MED28, FBXL20, USHBP1, FAM227A, TTC16,
LINC02210, ZNF493, ZNF793, ZNF674, SLC6A20, PAAF1, GALR1, SPN, CFAP221, INO80C, RP11-646I6.3, PGM5P2, MRNIP, FGF13, ZNF445, SAG, CTD-2311M21.2, MCF2L2, RPAIN, CDKL5, MAPKAPK5, EML6, CCDC30, CYB5R4, AC156455.2,
GPATCH2L, LIN28A, ZNF26, ANKRD36B, PCDHA4, ZNF7, RP11-307A17.2, C2CD3, NMNAT1, PINLYP, KIAA1328, AGO3, C2orf81, METTL21A, ZNF791, CLN5, ACACB, WHAMMP3, CATSPERB, C15orf40, HEMK1, FRRS1L, RSRP1, RGPD5, POLR2J3,
SCLY, ARHGAP26, DIS3L2, RP11-226E21.4, LRIG2, CATSPERG, SBSPON, ZNF713, BBIP1, HLA-DQA1, ZNF554, SPRYD4, ZNF529, ZNF557, RP11-644F5.10, TSPAN10, CCDC90B, CAPS, TRAPPC2, CYB5R5, PEX26, CEP43, CFAP69, CHST12, ST3GAL2,
CCDC144A, SIGLEC10, ORC6, ATG7, INTU, RRN3P1, ZNF430, C2orf92, VPS53, ZNF385C, BDH1, MTO1, TSLIG3C, NOPCHAP1, HELB, C3orf62, NME6, AMN1, USP8, PDE6A, ZNF891, CSPG4P12, APOL4, ZNF283, DAPK2,
MPV17L, ZNF620, OPHN1, GTF2IP7, RP11-551L14.4, PRDM5, CROCCP3, SPEF2, UNC80, ADAT1, P2RX5-TAX1BP3, TIMM23B, NQO2, RILPL2, SULT1B1, EFCAB3, ZNF544, MPLKIP, PPP5D1P, XPNPEP3, ELMOD3, MCPH1, ZNF714, EFHC1, CHRNA7,
ZNF675, ZNF37BP, REXO1L1P, ABCB9, ZNF19, GTF2H2, RPAP2, UNC13C, GPN2, MYO15A, RMND5B, ZNF234, NTRK3, TSPAN31, CA5B, CNKSR3, ADGRD2, ANKRD36BP2, NEIL1, ERVFRD-1, ITK, HYKK, FRK, TMEM236, HYCC2,
BORCS8, CHN2, ZNF225, TBC1D8B, BTBD19, NRDE2, RNF115, ZNF169, FBXO27, CCDC125, LRP2BP, FAM47E, ZNF766, PAPLN, KCNV1, ADGRE2, YAF2, ASTN2, NABP1, SCAI, ASPA, LTO1, ZC3H8, NOTCH2NLA, CEP68,
L3MBTL1, STOML1, PIGL, NICN1, DHODH, FAM221A, GPR155, CCDC122, AP3B2, ZKSCAN3, ERVW-1, ACBD7, USP4, CERS5, ZNF280D, FSD2, KHDC1, BAZ2B, INKA2, TRMT10B, GTF2IP20, ALPK1, COG8, ZNF665, BCLAF3,
EPC1, GATAD1, ANKRD44, SRGAP3, ZNG1A, ZNF611, TYW5, DISP2, ZNF226, B4GALNT2, CABP4, TRIM73, ZNF519, COQ10A, MORN1, DNAAF1, OLA1P3, LAT2, GK5, CYSLTR1, GOLGA8R, LSM8, SPACA6, RP11-169L17.3, MIPOL1,
N4BP2L2, WDR31, GOSR1, ZNF765, SLC27A5, TMEM116, RAD51D, ALDH2, CTC-281F24.3, NPFFR1, AKR1B15, ZNF562, ZNF429, IRGQ, SLC4A5, TMEM213, RP11-124L9.2, AC063976.7, DDHD1, RP11-849H4.2, ACSM2A, ZNF556, RASGRP3, KCNK6, TMEM138
